# carbohydrate derivative transport

Organism: Bos taurus
Source: Gene Ontology annotations
Aspect: biological process
Evidence codes: IEA electronic annotation

The directed movement of a carbohydrate derivative into, out of or within a cell, or between cells, by means of some agent such as a transporter or pore.

Genes annotated directly (3):
- SLC35E3 (solute carrier family 35 member E3): involved in, IEA
- SLC35D2 (solute carrier family 35 member D2): involved in, IEA
- UNC93A (unc-93 homolog A): involved in, IEA

Further genes annotated to more specific terms (68):
- SLC35A4 (solute carrier family 35 member A4)
- SLC15A4 (solute carrier family 15 member 4)
- SPNS1 (SPNS lysolipid transporter 1, lysophospholipid)
- SHOC2 (SHOC2 leucine rich repeat scaffold protein)
- SLC35C1 (solute carrier family 35 member C1)
- SLC25A42 (solute carrier family 25 member 42)
- CALHM4 (calcium homeostasis modulator family member 4)
- SLC37A4 (solute carrier family 37 member 4)
- SLC25A31 (solute carrier family 25 member 31)
- SLC35A1 (solute carrier family 35 member A1)
- CALHM2 (calcium homeostasis modulator family member 2)
- SLC19A1 (solute carrier family 19 member 1)
- SLC35A5 (solute carrier family 35 member A5)
- SLC46A2 (solute carrier family 46 member 2)
- SLC25A5 (solute carrier family 25 member 5)
- MFSD2A (MFSD2 lysolipid transporter A, lysophospholipid)
- ABCC5 (ATP binding cassette subfamily C member 5)
- SLC37A2 (solute carrier family 37 member 2)
- SLC35B4 (solute carrier family 35 member B4)
- SLC25A25 (solute carrier family 25 member 25)
- SLC29A4 (solute carrier family 29 member 4)
- SLC15A3 (solute carrier family 15 member 3)
- SLC35D3 (solute carrier family 35 member D3)
- GLTP (glycolipid transfer protein)
- SLC29A1 (solute carrier family 29 member 1)
- SLC35H1 (solute carrier family 35 member H1)
- ABCG1 (ATP binding cassette subfamily G member 1)
- SLC35A2 (solute carrier family 35 member A2)
- SLC29A2 (solute carrier family 29 member 2)
- A0A3Q1ME66
- SLC25A41 (solute carrier family 25 member 41)
- SLC25A24 (solute carrier family 25 member 24)
- SLC25A6 (solute carrier family 25 member 6)
- ABCC3 (ATP binding cassette subfamily C member 3)
- PSAP (prosaposin)
- SLC35B1 (solute carrier family 35 member B1)
- SLC50A1 (solute carrier family 50 member 1)
- SLC28A3 (solute carrier family 28 member 3)
- LOC615258 (solute carrier family 25 (mitochondrial carrier; phosphate carrier), member 24-like)
- CALHM3 (calcium homeostasis modulator 3)
- SLC29A3 (solute carrier family 29 member 3)
- SLC37A1 (solute carrier family 37 member 1)
- SLC28A1 (solute carrier family 28 member 1)
- RALBP1 (ralA binding protein 1)
- SLC35B3 (solute carrier family 35 member B3)
- LRRC8E (leucine rich repeat containing 8 VRAC subunit E)
- SLC5A1 (solute carrier family 5 member 1)
- RFT1 (RFT1 homolog)
- SCARB1 (scavenger receptor class B member 1)
- GJB1 (gap junction protein beta 1)
- SLC25A4 (solute carrier family 25 member 4)
- SLC17A9 (solute carrier family 17 member 9)
- SLC25A26 (solute carrier family 25 member 26)
- PLEKHA8 (pleckstrin homology domain containing A8)
- GJA1 (gap junction protein alpha 1)
- CALHM1 (calcium homeostasis modulator 1)
- ANKH (ANKH inorganic pyrophosphate transport regulator)
- VLDLR (very low density lipoprotein receptor)
- ABCC6 (ATP binding cassette subfamily C member 6)
- LRRC8B (leucine rich repeat containing 8 VRAC subunit B)
- LRRC8C (leucine rich repeat containing 8 VRAC subunit C)
- LBP (lipopolysaccharide binding protein)
- CALHM6 (calcium homeostasis modulator family member 6)
- SLC35D1 (solute carrier family 35 member D1)
- LOC530689 (solute carrier family 25 (mitochondrial carrier; phosphate carrier), member 24-like)
- CALHM5 (calcium homeostasis modulator family member 5)
- SLC35A3 (solute carrier family 35 member A3)
- SLC28A2 (solute carrier family 28 member 2)

Identifier: GO:1901264
Parent terms: is a transport
Child terms with annotated genes: hexose phosphate transport (3); nucleotide-sugar transmembrane transport (11); peptidoglycan transport (2); nucleoside transport (8); purine ribonucleotide transport (30); lipopolysaccharide transport (2); glycoprotein transport (2); glycolipid transport (4); lysophospholipid transport (2); glycoside transport (4)
